Organism: Homo sapiens
Source: Human Phenotype Ontology gene annotations

Genes with this phenotype in their diseases (4):
- CLCN7 (Cl-/H+ antiporter 7): Intermediate osteopetrosis (ORPHA:210110, very rare)
- PLEKHM1 (pleckstrin homology and RUN domain containing M1): Intermediate osteopetrosis (ORPHA:210110, very rare)
- SOST (sclerostin): SOST-related sclerosing bone dysplasia (OMIM:239100)
- TCIRG1 (T cell immune regulator 1, ATPase H+ transporting V0 subunit a3): Intermediate osteopetrosis (ORPHA:210110, very rare)

Phenotype: Optic atrophy from cranial nerve compression
Identifier: HP:0007958
Parent terms: is a Optic atrophy; is a Cranial nerve compression
